Organism: Mus musculus
Source: Enrichr library Allen Brain Atlas
Set type: genes expressed above or below the brain average in a brain structure
Resource: http://www.brain-map.org/

Up-regulated or higher (301):
Hmx1, Sall4, Plekhn1, Rragb, ZNF454, Gata1, Fastkd2, Kcnj13, Tspan12, Eci2, Eral1, Sftpc, Mgmt, Gimap1-gimap5, Ankrd34b, Mrm1, Elmod2, Tc2n, Trim72, Slc24a5, C2ORF43, Poldip3, Abhd10, Kbtbd3, Ggps1,
Abca13, Lipe, Rida, Hadhb, Helq, Ebpl, Ipo8, Esrrb, Mrpl22, Hccs, Shroom4, Tnfaip3, Lpcat2, SAA2-SAA4, Ovch2, Trex2, Acaa2, Ndufb2, Ubr1, Rpgrip1l, Scaper, Lgals2, Lrrc8c, Kifc3, Esrrg,
Gpr183, LOC100505478, Plekha8, Fut9, Elovl5, Cyp7a1, Nod1, LOC101928991, Hectd3, C4ORF51, Ptprc, Pyroxd2, Ezr, Timm8a1, Cep164, Sostdc1, Bcas1, Dsg3, Pth, Pank2, Ric3, Sec31a, Lrba, Slco1c1, Limd1,
Gmpr, Asb17, Tyms, Lyz1, Trpv6, Zdhhc1, Metap1, Dis3l, Fgfr4, Ocel1, Pom121l2, Ing3, Fancm, Osm, Tff3, Gadd45gip1, Kcnj1, Atg2a, Eef1akmt2, Npb, Btnl9, Col11a2, Pjvk, Cbfb, Mecom,
Trmt2b, Rpp14, Mrpl10, Ddx47, Nhlrc1, Steap1, Maoa, Apoo, Mcf2, Itga2, Mrpl46, Rlim, Or10w1, Ogdhl, Ccdc61, Tbc1d2b, Mettl15, Uqcr10, Senp5, Plekhh2, Rel, Lypd4, Plpp5, Msx1, Fgf16,
Foxr1, Ppl, Jak3, Ttc9c, Wdr81, Wwox, Nrl, C9ORF64, Gsdmd, Ak8, Slc22a15, Lrrc52, Elovl7, Rbms1, Osbpl7, Wdr59, Qrsl1, Fyttd1, Ttk, Enpp4, Gne, Lipt2, Atp11a, Gem, Cd151,
Pgpep1l, ZNF444, Slbp, Tmem80, Dbh, Scarf2, Rassf4, Gpr75, Alg14, Hibch, Pcdh9, Hdhd3, Adamts3, Mrpl54, Dmp1, SIGLEC8, C16ORF54, Vgll1, Itpr2, Tigd4, Inhba, Pcolce2, Stard9, Lrrc27, Brca1,
S1pr3, Rassf6, Unc5cl, Rhbdd1, Krt18, Cdx4, Cldn2, Ube2u, Folr1, Ngfr, Foxa3, TAS2R1, Zfp354b, Sox11, Mrpl34, Spag4, TAZ, C1ORF158, Asb14, Itgax, Dach2, Pals1, Abca4, Itgb2, Kcnd1,
Or13g1, Fzd4, Ccdc38, Lyzl6, Cc2d1b, Ddx52, Mlf1, Taf5, Nhs, Fam185a, Qtrt2, Cldn1, Lrrc3c, Cdkl1, Ttr, Lrrc26, Inmt, Il1a, Klk14, Slc31a1, Aqp1, TP53BP2, St6galnac2, Nek9, Dio1,
Slc4a5, Csgalnact2, Fmo3, Tyw2, Agtr2, Kl, Spata21, Dmxl1, Rinl, Slc28a3, Bfsp2, Raver1, Pdcl3, Smad6, Fdx1, Gip, Ino80d, Gmppb, Igsf10, Ddx59, ADH1C, Ms4a5, Tmem61, S100a13, Myo6,
Fbxo40, Zcrb1, Rp1, Pikfyve, Phkg2, Cog7, Rbak, Zfp367, Nucb1, Prlr, Mafk, Slc39a13, Gpx2, Mrm3, Parp2, Caprin2, Scgb3a1, Znrf4, Dnmt3b, Zcwpw2, Egflam, Ccdc42, Ube2r2, Trmu, Mbnl1,
Crygn, Wtap, Cklf, Il13ra2, Ssbp1, Pde12, Cables2, Clec4n, Stk31, Cdv3, Jkamp, ZNF449, Odf1, Dock11, Abraxas2, Tmem86b, Usp8, Recql4, Gga3, Slc35h1, Ninj1, Eogt, Spr, Nrg3, Zfp69,
Ddx49

Down-regulated or lower (300):
Aldh3a2, Il13ra1, Cpne7, Klk12, Matn4, Lhx9, Lmbr1, Gabra4, Tbc1d16, Prkca, Lipg, Pde1a, P3h3, Kalrn, Nxph2, Sirpa, Etv5, Tlcd4, Ube2h, Dscam, Mlf2, Syt1, Zswim3, Fmo1, Proc,
Wdr5, Mef2c, Cd5, Grin2b, Cinp, Tspyl1, Eddm3b, Tecpr1, Enpp3, Polr3f, Marcksl1, Yipf4, Pcdh1, Prkar2b, Marchf3, Mpo, Rcc1l, Amn, Nupr1, Adamts8, Xrcc2, Gsg1, Nxnl1, Nr3c1, Nox4,
Crabp2, Mpzl2, Fasl, Plac1, Senp3, Cd3d, SERPINA1, E2f1, Rfesd, Reep3, Dlk2, Cldn18, Slc66a1, Ccn4, Sltm, ZNF644, Fam53a, Dgkg, Adra2b, Oaf, Pcdhga12, Gda, Serpinb11, Anks4b, Tmem144,
Hhat, Gtf2e2, Grhl1, Yipf5, Gch1, Gpr26, Crip1, Htr1a, Pdzd4, Mrpl14, Dync1li1, Eef1g, Actl9, Hspa1l, Igsf8, Tmbim6, Xpo1, Il17b, Unc5d, Ahsa1, Lratd1, Rnf2, Sergef, Ucma, Rad51ap1,
Six3, Gtf2a2, Smc4, Rps15, C10ORF54, Fgg, Prr12, Fcer2a, Nfu1, Ca4, OR8H1, Top2a, Col22a1, Mmp17, Ets2, Ccnl2, Ddx39b, Nop16, Tap2, Fblim1, Il34, Cav3, Fzd3, Hs2st1, Unk,
Btbd3, Sp3, Celf2, Comt, Pde4b, Rorb, Pprc1, Rassf1, Efcab6, Zc3h10, Mgat1, Ramp1, Cacna1e, Susd5, Nck2, Osgep, Rasal1, Trpm1, Bcl11b, Hnrnpu, Sema5b, Sfxn2, Arx, Cbx7, Poglut2,
Myt1l, Sebox, Tmem198, Stk32c, Sytl4, Gabrp, Aup1, Rcn3, Calhm5, Serpina10, Nell2, Pes1, Dlgap1, Cldn8, Hook1, Rfc4, Srpx2, Necap2, Ap3m2, Aadac, Tef, Zmynd11, Epsti1, Malt1, Nr4a1,
Adam11, Tgm4, Ciao3, Ebp, Gnat2, Cd86, Ssh3, C3ar1, Llgl2, Cyp46a1, Herc1, Celf5, Lrrc42, Vamp2, Gin1, Tmem119, Thap1, Slc36a2, Mbl2, Gap43, Plxnc1, Bspry, Dhfr, Nemp1, Cwf19l1,
Cyria, Dab1, Sds, Npy1r, Lsm6, Lix1, Zbtb8b, Peli1, Fos, Cdk5r1, Rpap2, Gdf6, Alas1, Srpx, Vax1, Fgd6, Sh3bp2, Uhrf1, Zfpl1, Med7, Fkbp1a, Acp2, Crtc2, Zcchc9, Tmem95,
Fermt1, Shmt1, Ereg, Rps21, Scgb3a2, Kcnv2, Slc33a2, Stmn4, Slc14a2, Rnf144b, Dclre1b, Lrrc40, Cnot10, Sec63, Arf3, Kras, Ptpru, Cxcl13, B3galnt1, Zswim1, Camk2a, Pth2r, KIAA1211L, Ncor1, Ppef2,
Calb1, Tgfb1i1, Arpp21, Enox1, Foxg1, Olah, Uqcrq, Npy, Rtn4rl1, Snrnp70, Serpinb13, Nedd4l, Zscan20, Mtif2, Slc22a1, Prrt4, Chd3, Dpf1, Arr3, OR2T8, Sar1a, Psmb8, Smpd4, Vma22, Kctd16,
Ada, Eif3m, Rnf180, C11ORF94, Ssr3, Tspan10, Jph4, Rnpc3, Alg3, Ung, Rcc1, Sh3yl1, Gfpt2, Lif, Lhx2, Kcnb1, Inpp1, Efna5, Gtf2a1, Kri1, Rln1, H2ac15, Crls1, Cdca3, Marveld1

Set: Vestibular nuclei
